microRNA set: GO0006385 transcription elongation from rna polymerase iii promoter
Species: Homo sapiens
Database: miEAA, miRWalk GO mature

microRNAs (29):
hsa-let-7b-5p, hsa-let-7e-5p, hsa-miR-1-3p, hsa-miR-10a-5p, hsa-miR-124-3p, hsa-miR-1296-5p, hsa-miR-1301-3p, hsa-miR-149-5p, hsa-miR-16-5p, hsa-miR-21-5p, hsa-miR-26b-5p, hsa-miR-30d-5p, hsa-miR-320a-3p, hsa-miR-324-5p, hsa-miR-331-3p, hsa-miR-339-5p, hsa-miR-34a-5p, hsa-miR-374a-3p, hsa-miR-378a-5p, hsa-miR-423-3p, hsa-miR-423-5p, hsa-miR-484, hsa-miR-615-3p, hsa-miR-7-5p, hsa-miR-744-5p,
hsa-miR-769-3p, hsa-miR-92a-3p, hsa-miR-98-5p, hsa-miR-99a-3p
